# Increased Susceptibility To Otitis Media MP:0001850

Organism: Mus musculus
Source: Enrichr library MGI Mammalian Phenotype Level 4 2024
Set type: genes associated with a phenotype
Resource: http://www.informatics.jax.org/

Genes (30):
Rpl38, Naglu, Chd7, Ctnnb1, E2f4, Idua, Enpp1, Isl1, Fgfr1, Nisch, Muc5b, Lmna, Stk36, Sall4, Phex, Fbxo11, Eya4, Mecom, Dnah5, Ttll1, Celsr1, Tbx1, Bpifa1, Kif27, Cby1,
Ulk4, Trp73, Chchd10, Tgif1, Sh3pxd2b
